# extracellular exosome biogenesis

Organism: Canis lupus familiaris
Source: Gene Ontology annotations
Aspect: biological process
Evidence codes: IEA electronic annotation

The assembly and secretion of an extracellular exosome, a membrane-bounded vesicle that is released into the extracellular region by fusion of the limiting endosomal membrane of a multivesicular body with the plasma membrane.

Genes annotated directly (1):
- ATP13A2 (ATPase cation transporting 13A2): involved in, IEA

Further genes annotated to more specific terms (4):
CD34 COPS5 RAB11A RAB27A

Identifier: GO:0097734
Synonyms: exosome assembly or secretion; exosome biogenesis; exosome production
Parent terms: is a extracellular vesicle biogenesis
Child terms with annotated genes: extracellular exosome assembly (1); exosomal secretion (3)
